Organism: Caenorhabditis elegans
Source: WormEnrichr library GO Biological Process 2018
Set type: genes annotated to a Gene Ontology biological process

Genes (27):
mrps-11, mrps-17, mrpl-23, mrps-12, mrps-2, mrps-7, iars-2, mrpl-2, mrps-6, rars-2, mrpl-51, lars-2, mrpl-47, yars-1, mrps-18B, mrps-21, hars-1, C39B5.6, mrps-24, mrps-15, rpom-1, pnpt-1, mrps-18A, mrpl-16, mrps-16,
mter-4, C50F4.12

Set: mitochondrial gene expression (GO:0140053)
